# RXRB (retinoid X receptor beta)

Organism: Homo sapiens
Source: ChEA3, Enrichr query co-occurrence library
Content: the 300 genes that most often appear with the factor in gene lists submitted for enrichment analysis

Co-occurring genes (299):
NCOA3, CTDSP2, ITM2C, BHLHE40, PRNP, DDOST, TRAF3, PDPK1, EGR1, CDKN1A, PKN1, MRPS12, PXDN, TUBB2A, BRD2, JUN, PRKCSH, MRPS7, RXRA, MYC, JUND, SQSTM1, DDR2, FOS, HOOK2,
LRIG1, TXNIP, DNPEP, STAT3, HSPA8, COLEC11, ACTB, VEGFA, RARA, DDIT4, GNPDA1, HSP90AB1, JUNB, AURKB, EPRS1, POLR1B, GAPDH, DUSP12, FLOT1, EEF2, SMAD3, MEF2D, MTCH1, PKM, SGK1,
HSP90AA1, MLF2, MRTFA, NCOR2, CIRBP, CEBPB, HMGA1, EIF4A2, MXD4, RGL2, SLC39A7, CCND1, FOXO3, CCND3, EHMT2, RELA, AKT1, YWHAZ, THRA, HOOK1, LMNA, UBC, FANCA, ZFP36L1, STAT1,
UBTF, BAG6, LDHA, MKNK2, SREBF1, GNAS, SLC29A1, FASN, NFKBIA, P4HB, SLC2A1, ATP1A1, SOAT2, ACTG1, NFKB1, LDLR, NR5A1, NOTCH1, SMARCA4, MYH9, PLEC, KLF6, TCF7L2, HNRNPA2B1, DPYSL2,
PIGU, PTP4A3, LGALS1, RING1, BTG1, TUBA1A, BTG2, HSPD1, XBP1P1, NDRG1, TNK2, ALDOA, KHSRP, YBX1, ENO1, PITRM1, MAPK1, GDF15, IRS2, CITED2, MAPK14, PRRC2A, PTBP1, VARS1, IER3,
CTSD, IRF2BP2, FADS1, NR3C1, BCL2L1, MBNL1, TPI1, NFIC, PBX2P1, HSPA5, SRRT, APOE, MAZ, BCL6, GABARAPL1, YPEL3, CTNNB1, EEF1A1, TUBA1B, PUF60, NFIX, HIF1A, FDFT1, TAPBP, HHAT,
TSC22D3, PIGQ, PIK3R2, CSTB, HSP90B1, EP300, EFNA2, NFE2L1, ATF6B, GRINA, PGK1, PIK3R1, SUN2, TCF7L1, POLR1G, IRF1, E2F3, ATF4, RPL10A, GNB2, RPL3, KLF9, KAT2A, SERPINB8, LMO4,
RPS19, RABAC1, PABPC1, APP, SLC3A2, CALR, SP1, DDR1, SRSF7, ID3, RPLP0, AHNAK, ARNT, NFKB2, TRIM28, PRKAR1A, GC, RARG, STIP1, ID2, EPAS1, PCBP1, NAPSA, ABCB1, CTSB,
VIM, KLF13, GTPBP4, FEM1C, ESRRA, FLNB, HGS, LY6E, FTH1, RAN, MFGE8, MAPK3, STAT6, NEURL1, SMAD4, GSTP1, INPPL1, NPM1, POLR2A, GRN, RNF44, RPS24, CFL1, MELTF, MCM7,
DDIT3, CSNK1D, ZMIZ1, EHD1, CHD4, CD81, KCNH4, SREBF2, MAT2A, CDK4, HSPB1, IGF1R, MAP1LC3B, GPX4, EIF4A1, ACLY, RHOB, SRCAP, RPS2, PPARD, TCF12, CSNK1G2, SPARC, ZBTB22, PTEN,
SRC, SMARCC2, RPS18, NR4A1, CD44, NFYA, DHX15, ID1, HDAC1, RNASE1, DYNC1H1, GATD3, GSN, RCC2, ESR1, HBP1, RPS11, RPL18, LAMP1, IKBKB, NR2F6, STAT2, RPL8, PCBP2, PGAP3,
PPP2R1A, HSPA9, SPTAN1, PLPPR3, FN1, SHC1, MCL1, CBFB, TEF, MAP7D1, ATP6AP1, GAA, SRSF1, DAXX, VPS52, ATP2A2, DDX5, MEF2C, RANGAP1, PHF1, NHERF1, PARP1, TLE5, WHR1
